# mRNA_FEM1B_19796622

Organism: Homo sapiens
Source: Harmonizome dataset ESCAPE Omics Signatures of Genes and Proteins for Stem Cells
Set type: PubMedID
Association: gene-PubMedID associations by PubMedID of publication reporting gene signature
Measurement: association by data aggregation

Positive association (241):
CNGA3 MLANA C3orf52 AFAP1L2 SGMS2 LONRF2 THEM5 TMEM52 TCIM TMPRSS7 ARHGAP6 C2orf81 IFNA4 PLPP3 MESD CUBN APOL2 ALOX12P2 NEB PTCRA CFAP206 TNP2 S100G NKX6-3 OR2AG2
CYP2W1 TRIM52 H1-3 FMN2 SPAG6 AMY2B SYNE1 SRGN LTB4R2 DNTT SGCA DNASE1 WDR17 KLHDC1 SLC35F4 VWCE CPB1 USP36 ADAMTS5 TXLNB TMEM63C RFLNA NXPE3 FOXL2 NHERF4
TNFAIP6 MTARC1 KIF27 DYNLT5 SLC5A1 SYPL2 NRXN1 KHSRP INSC PLET1 KRTAP4-3 ERMAP UBE2W YIPF7 CPLX4 ABCB11 TTLL10 DNAH9 RTKN KLHL6 MCC PRM2 GIMAP7 STPG1 APOD
PMFBP1 CD200R1L PGLYRP2 KCNJ11 TMPRSS6 LRIG2 EPM2A SH3GLB1 STOX1 HKDC1 INHBB SH3TC2 DYNC1I1 SLC5A8 FBP1 VGLL1 PSMB11 ANKUB1 HOXD9 PIERCE1 ADAMTS1 IL17F C9orf152 SLC44A1 C4A
FREM3 TMEM252 HMCN2 LHX1 TFF3 CES5A CPZ PM20D1 BAAT NEUROG2 ZG16 GCNT3 SLCO2B1 FCER2 ESRRB TMC5 ANKRD9 CALCB CEACAM5 PLEKHG6 HNMT TFEC SCN2B CCDC190 LRFN2
SLCO1B3 HBE1 SOX7 KIF13B FGF10 GATD3 ADAMTS7 AFF2 HSD17B3 SOX17 TREML4 DUOX1 NOSTRIN GASK1B MANSC4 SASH3 HHIP NLRX1 TNS4 CDHR5 OPN4 CBLN2 HSPB7 ROBO3 NOG
ART4 SPESP1 INSM1 MT4 SCGN APOBEC2 ADGRB3 OR4Q3 MEOX2 GPX6 WDR64 GATA6 GPR21 PDGFC PLA2G12B RNF133 PRDM6 STAC GRM5 CLCA3P ADIPOQ KLB ACOX2 GCM2 WNT3A
SLC60A2 PTPRVP ZBTB33 DMRTA2 TSHB MFRP KLK3 DKK1 CFAP157 PLA2G4E STK4 CCR6 ISX VWA5B1 AKAP3 CRYGB MYOT C2CD4C ANKS1B DOK5 ZNF25 PRSS46P CSF3R NXF2 PTPRB
OR10H3 C1QA MDGA1 FOXA2 IL31 PAPOLB ZNF750 FANCD2 AEBP2 UGT2B28 CLCA4 TMEM171 DHH PARVB NR4A3 ZBTB46 TMPRSS5 DENND6A MFSD2B SLC34A3 MPP4 ELK3 FASLG ADGRD1 TRPM6
MS4A10 KCNA6 POU4F3 NKX2-2 NECTIN4 KL SLC25A2 GALNS SPX LKAAEAR1 MFSD12 HGD SRRM4 LRRC75B COLEC11 BOC

Negative association (119):
ACP3 ACSS3 ADAM29 ALAS2 AQP7 ARHGAP18 AVPR1A B3GAT2 BARX2 BCL11B C12orf60 C6orf118 CACNB2 CACNG1 CCL7 CD5 CD8A CDH26 CDK5R2 CEND1 CHDH CIMAP1C CLEC2L COL24A1 CREBRF
CYP26A1 DLX6 DSC2 E2F7 FAM170B FAT4 FBXO11 FGF5 FHAD1 FOXC1 FRMD4B FRMD7 GABRR1 GBP1 GBP2 GBP3 GDNF GIPR GLYAT GSC HDC HOXB8 HOXC12 HOXC4 HS3ST4
HS6ST3 IFNB1 IKZF2 IL24 IRF1 ITGA1 JPH1 KCNQ1OT1 KRT73 LMTK2 LOC101928220 LRRIQ1 LSAMP MAB21L4 MAGEA9 MMP16 MOXD2P MS4A14 MS4A2 MT-ND6 MYEF2 MYO15A NAALAD2 NFKBIZ NGB
NPPC OPRK1 OR6P1 OTX2-AS1 PABPN1L PCDH17 PCDH18 PDE5A PPARG PROKR1 PSMB8 PTPRE PTPRU RAB19 RAB36 RABGAP1L RAX RFPL4A RNF151 RNF182 RTP4 SAMSN1 SGCZ SH3RF2 SHC3
SLC18A3 SLC25A21 SLC28A2 SLC9A9 SLITRK3 SNN SOX30 SPMIP9 STMN4 SVOPL TIPE3 TMEM178B TMEM74 TP63 TRIM43B TRPC6 WFDC1 XIST ZIC5

Study: PMID:19796622
